Organism: Dictyostelium discoideum
Source: Gene Ontology annotations
Aspect: cellular component
Evidence codes: IBA biological aspect of ancestor; IEA electronic annotation

Genes annotated directly (1):
- natA (N-acetyltransferase complex subunit): part of, IEA; IBA

Genes annotated directly: part of, IBA (4):
DDB_G0290449 nat13 DDB_G0292006 DDB_G0289581

GO term: NatA complex
A conserved complex that catalyzes the transfer of an acetyl group to an N-terminal Ser, Ala, Gly, or Thr residue of a protein acceptor molecule. In Saccharomyces the complex includes Nat1p and Ard1p, and may contain additional proteins.
Identifier: GO:0031415
Synonyms: N-terminal acetyltransferase A complex
Parent terms: is a N-terminal protein acetyltransferase complex
